scyllo-inositol dehydrogenase (NADP+) activity
Pseudomonas aeruginosa PAO1, Gene Ontology annotations

Catalysis of the reaction: scyllo-inositol + NADP = 2,4,6/3,5-pentahydroxycyclohexanone + NADPH + H+.

Identifier: GO:0102497
Parent terms: is a oxidoreductase activity, acting on the CH-OH group of donors, NAD or NADP as acceptor
Aspect: molecular function
Evidence codes: IBA biological aspect of ancestor

Genes annotated directly (1):
- PA5149 (hypothetical protein): enables, IBA
